Organism: Homo sapiens
Source: Enrichr library Rare Diseases AutoRIF ARCHS4 Predictions
Set type: genes associated with a disease
Resource: https://amp.pharm.mssm.edu/geneshot/

Genes (200):
AC012314.1 AC012314.2 AC012314.3 AC012314.4 AC012314.5 AC012314.6 AHCY AK2 ANP32B APRT ATAD3A ATF4 ATP5MC2 ATP5MF BTF3 C1QBP CAD CDT1 CHCHD2 COX4I1 COX6B1 DAZAP1 DDX54 DHFR ECI1
EDF1 EEF1A1 EEF1B2 EEF1D EEF1G EEF2 EIF3B EIF3D EIF3E EIF3G EIF3H EIF3K FAU FBL HDAC1 HDGF HINT1 HNRNPAB HNRNPD HNRNPL IMPDH2 KARS1 KHSRP LSM4 MCM2
MCM5 MCM7 MRPL11 MRPL12 MRPL37 MRPL51 MRPS34 MYBL2 MZT2B NACA NELFB NHP2 NME2 NOB1 NOP14 NOP53 NPM3 NUP210 PA2G4 PABPC4 PDCD2 PES1 PHB1 PHB2 PHF19
POLD1 PPAN PPIA PPP1R14B PRDX6 PRELID1 PRMT1 PRPF19 PTBP1 PYCR2 QARS RACK1 RANBP1 RBM3 RCC1 RCC2 REXO4 RPL10 RPL10A RPL11 RPL12 RPL13A RPL14 RPL15 RPL17
RPL18 RPL18A RPL19 RPL21 RPL22 RPL22L1 RPL23 RPL23A RPL23AP42 RPL26 RPL27 RPL27A RPL28 RPL29 RPL3 RPL30 RPL31 RPL32 RPL34 RPL35 RPL35A RPL36 RPL36A RPL37 RPL37A
RPL38 RPL39 RPL4 RPL41 RPL5 RPL6 RPL7 RPL7A RPL8 RPL9 RPL9P8 RPLP0 RPLP1 RPLP2 RPS10 RPS11 RPS12 RPS13 RPS14 RPS15 RPS15A RPS16 RPS17 RPS18 RPS19
RPS2 RPS20 RPS23 RPS24 RPS25 RPS26 RPS27A RPS28 RPS29 RPS2P5 RPS3 RPS3A RPS4X RPS5 RPS6 RPS7 RPS8 RPS9 RPSA SART1 SHMT2 SLC25A6 SMARCD2 SNRPA SNRPB
SNRPD2 SNRPD3 SRM SSRP1 STOML2 TCF3 TCOF1 TIMM13 TMA7 TOMM6 TOMM7 TOP1MT TPT1 TRIM28 TRMT112 TUFM U2AF2 UBA52 UBE2S UQCRH VARS1 YBX1 ZMYND19 ZNF598 ZNF787

Set: Diamond-Blackfan anemia
